EFO-21
Homo sapiens, Enrichr library DepMap WG CRISPR Screens Sanger CellLines 2019

Set type: genes whose CRISPR knockout reduces the fitness of a cancer cell line
Resource: https://depmap.org/

Genes (390):
AADAT ABCD1 ACAD8 ACAT1 ACIN1 ACO2 ACSM1 ACTR3C ADAMTSL5 ADAR ADCK2 AGTR1 AKAP4 AMY1B AP1S2 ARF1 ARHGAP11A ARL14 ARPC1A ARPC3 ATAD2 ATF4 ATG9A ATP5PO ATP6V1G3
ATXN7L3 AVPR1A BAK1 BIRC2 BLOC1S2 BPTF BRI3 BTF3L4 CA5A CAB39 CADM4 CAMSAP2 CAPRIN1 CARM1 CATSPERT CBLN4 CCAR1 CCDC107 CCDC144A CCDC174 CCNE1 CCNL1 CDC37L1 CDCA3 CDCA5
CDK2 CEACAM6 CELSR2 CENATAC CENPF CEP192 CEP70 CFAP300 CFC1B CFLAR CHD4 CHMP5 CHRNE CKS2 CLEC18B CLMN CMC1 CNOT1 CNTN6 COX20 COXFA4 CRYGD CSTF2 CTAGE9 CYFIP1
CYP27B1 DCTN4 DDX11 DDX55 DEF8 DENND10 DHCR24 DLK1 DNAJB6 DNAJC9 DNM1L DNM3 DRD5 DSEL DUSP22 EAPP EBLN1 EDF1 EHMT2 EIF1AY ELMO2 EMC3 EMC4 EMC7 EPC1
EPCAM EPG5 F8A3 FAAP20 FADD FBXO42 FCGR1A FDXACB1 FERMT2 FIBCD1 FMC1-LUC7L2 FSTL5 GAA GAREM1 GBE1 GFPT1 GLE1 GMNN GPR155 GRN GTF2IRD2B GTF3C4 GYPB H2AB3 H2AC12
H2AC7 H2AX H2BC21 H2BC5 HAPLN2 HGS HLA-B HMGB3 HMHB1 HNRNPA1L2 HOXA9 HOXD13 HPR HRK HSBP1 HSPA13 HSPE1-MOB4 IDH3A IFIT5 IGLON5 IKBKG IL1RAP IL1RAPL2 IL31RA IL9R
ILK INTS12 IPO7 IREB2 IRS2 IRX2 ISLR2 ITGAV ITGB7 KANSL1 KAT6A KCNJ12 KCNJ14 KCNJ3 KCNJ9 KCTD9 KDM2A KDM5C KIF1C KIFBP KLF5 KLHL41 KRT31 KRTAP10-2 KRTAP10-9
KRTAP4-8 KRTAP5-3 KRTAP9-6 LAMB4 LCE3D LCE5A LHFPL4 LIN28A LPCAT3 LRCH2 LYPD5 LYPLA1 MAEA MAGEA2 MAGED4 MAP3K7 MARK2 MATN1 MBD3L3 MBTD1 MCIDAS MECOM MIXL1 MKLN1 MLST8
MMGT1 MOB4 MRPL41 MSTO1 MTAP MTMR4 NAA25 NACA NAMPT NBAS NCKAP5L NECTIN4 NELFA NFATC2IP NISCH NLRP13 NME8 NMUR1 NOL11 NOMO2 NOP2 NT5DC1 NUDT10 NXF1 NXF2B
OARD1 OSBP PARD3 PARD6B PARP11 PCNP PDSS1 PDXP PEAR1 PHF20 PI4K2A PIGY PIK3CA PIK3CB PIM1 PKN2 PKP4 PLA2G10 PLAC9 PLG PNISR POTEG PPCS PPP1CA PPP1R14B
PPP1R15B PPP2R3B PRAC1 PRDX4 PRKACG PRMT2 PRP4K PRRC2A PSG5 PSMC5 PSMD8 PTK7 PTMA PTPA PZP QTRT1 RAB1B RAB41 RAD52 RALBP1 RANBP9 RAP1B RAPGEF1 RB1CC1 RBM33
RFPL4A RFPL4AL1 RFX6 RGL4 RGPD2 RHOBTB3 RHOF RIF1 RILP RIMBP3B RIPK4 RNF11 RNF19A RNF31 RNF4 ROMO1 RPAIN RSAD1 RTL8C SACK1D SANBR SART1 SCARF1 SCYL1 SEC16A
SIK2 SINHCAF SIX1 SLC12A7 SLC25A38 SLC25A41 SLC25A5 SLC39A10 SLC7A5 SNAPIN SNX14 SOWAHC SOX30 SSX3 SSX5 STAMBP STX5 SUGT1 TAF13 TAF4B TBC1D1 TBCC TBP TBX1 TCEAL3
TCEAL9 TCP11X2 TDRKH TEX13B TFG THBS3 THUMPD1 TIMM23 TJAP1 TM2D1 TM4SF4 TMEM184C TMEM230 TMEM273 TOR1AIP2 TRAF2 TRAPPC13 TRIM37 TRIM61 TRIM64B TRIM72 TRPM7 TTF1 TUBG2 TVP23C-CDRT4
UBA6 UBC UBE2N UBQLN4 UGT1A7 UGT2B15 UQCR10 UQCR11 USP1 USP18 USP36 USP8 VCF2 VCX2 VPS37A WBP1 WDR26 WDR7 WWC2 WWTR1 YARS2 YPEL5 YTHDC2 YWHAE YWHAZ
YY1 ZAR1 ZBTB2 ZC3H13 ZCCHC13 ZMAT2 ZMYM2 ZNF148 ZNF431 ZNF468 ZNF501 ZNF517 ZNF593 ZNF689 ZNF705D
